Set: Fcgamma receptor (FCGR) dependent phagocytosis
Species: Homo sapiens
Database: Harmonizome dataset Reactome Pathways 2024
Link: https://reactome.org/PathwayBrowser/#/R-HSA-2029480
Set type: pathway
Association: protein-pathway associations from curated pathways
Measurement: association by literature curation

Genes (90):
ABI1 ABI2 ABL1 ACTB ACTG1 ACTR2 ACTR3 AHCYL1 ARPC1A ARPC1B ARPC2 ARPC3 ARPC4 ARPC5 BAIAP2 BRK1 BTK CD247 CD3G CDC42 CFL1 CRK CYFIP1 CYFIP2 DOCK1
ELMO1 ELMO2 FCGR1A FCGR2A FCGR3A FGR FYN GRB2 HCK HSP90AA1 HSP90AB1 IGH IGL IGLL5 ITPR1 ITPR2 ITPR3 LIMK1 LOC102723407 LYN MAPK1 MAPK3 MYH2 MYH9 MYO10
MYO1C MYO5A MYO9B NCK1 NCKAP1 NCKAP1L NCKIPSD NF2 PAK1 PIK3CA PIK3CB PIK3R1 PIK3R2 PLA2G6 PLCG1 PLCG2 PLD1 PLD2 PLD3 PLD4 PLPP4 PLPP5 PRKCD PRKCE PTK2
RAC1 SRC SYK VAV1 VAV2 VAV3 WAS WASF1 WASF2 WASF3 WASL WIPF1 WIPF2 WIPF3 YES1
